GW567142A
Homo sapiens, Probes & Drugs

Targets (42):
- LYN (LYN proto-oncogene, Src family tyrosine kinase): inhibitor; biochemical pActivity 6.22
- FLT3 (fms related receptor tyrosine kinase 3): inhibitor; biochemical pActivity 6.53
- MAPK7 (mitogen-activated protein kinase 7): inhibitor; biochemical pActivity 5.63
- YES1 (YES proto-oncogene 1, Src family tyrosine kinase): inhibitor; biochemical pActivity 7.41
- NUCLEOLIN (nucleolin multifunctional protein): inhibitor; biochemical pActivity 5.7
- AURKB (aurora kinase B): inhibitor; biochemical pActivity 6.02
- SYK (spleen associated tyrosine kinase): inhibitor; biochemical pActivity 5.67
- VDAC3 (voltage dependent anion channel 3): inhibitor; biochemical pActivity 5.74
- HCK (HCK proto-oncogene, Src family tyrosine kinase): inhibitor; biochemical pActivity 7.36
- ABL1 (ABL proto-oncogene 1, non-receptor tyrosine kinase): inhibitor; biochemical pActivity 7.44
- AKT3 (AKT serine/threonine kinase 3): inhibitor; biochemical pActivity 5.91
- LCK (LCK proto-oncogene, Src family tyrosine kinase): inhibitor; biochemical pActivity 6.42
- PIK3C2A (phosphatidylinositol-4-phosphate 3-kinase catalytic subunit type 2 alpha): inhibitor; biochemical pActivity 5.68
- PKN2 (protein kinase N2): inhibitor; biochemical pActivity 5.63
- AGK (acylglycerol kinase): inhibitor; biochemical pActivity 5.91
- PRKCZ (protein kinase C zeta): inhibitor; biochemical pActivity 5.74
- SRC (SRC proto-oncogene, non-receptor tyrosine kinase): inhibitor; biochemical pActivity 7.15
- MAP3K20 (mitogen-activated protein kinase kinase kinase 20): inhibitor; biochemical pActivity 5.94
- RIOK2 (RIO kinase 2): inhibitor; biochemical pActivity 5.86
- EPHA1 (EPH receptor A1): inhibitor; biochemical pActivity 6.43
- BTK (Bruton tyrosine kinase): inhibitor; biochemical pActivity 6.04
- NQO1 (NAD(P)H quinone dehydrogenase 1): inhibitor; biochemical pActivity 5.8
- EGFR (epidermal growth factor receptor): inhibitor; biochemical pActivity 6.84
- BCR (BCR activator of RhoGEF and GTPase): inhibitor; biochemical pActivity 6.35
- CDK16 (cyclin dependent kinase 16): inhibitor; biochemical pActivity 5.61
- PYGL (glycogen phosphorylase L): inhibitor; biochemical pActivity 5.68
- AKT1 (AKT serine/threonine kinase 1): inhibitor; biochemical pActivity 5.78
- TNK2 (tyrosine kinase non receptor 2): inhibitor; biochemical pActivity 7.32
- PTK6 (protein tyrosine kinase 6): inhibitor; biochemical pActivity 7.0
- FRK (fyn related Src family tyrosine kinase): inhibitor; biochemical pActivity 6.25
- NEK3 (NIMA related kinase 3): inhibitor; biochemical pActivity 5.72
- RIPK3 (receptor interacting serine/threonine kinase 3): inhibitor; biochemical pActivity 6.3
- RIPK2 (receptor interacting serine/threonine kinase 2): inhibitor; biochemical pActivity 6.98
- ABL2 (ABL proto-oncogene 2, non-receptor tyrosine kinase): inhibitor; biochemical pActivity 6.65
- GRK6 (G protein-coupled receptor kinase 6): inhibitor; biochemical pActivity 5.84
- TEC (tec protein tyrosine kinase): inhibitor; biochemical pActivity 5.89
- MYLK3 (myosin light chain kinase 3): inhibitor; biochemical pActivity 5.63
- FYN (FYN proto-oncogene, Src family tyrosine kinase): inhibitor; biochemical pActivity 7.03
- AKT2 (AKT serine/threonine kinase 2): inhibitor; biochemical pActivity 5.75
- MAP2K5 (mitogen-activated protein kinase kinase 5): inhibitor; biochemical pActivity 6.95
- ACAD8 (acyl-CoA dehydrogenase family member 8): inhibitor; biochemical pActivity 5.69
- TNIK (TRAF2 and NCK interacting kinase): inhibitor; biochemical pActivity 5.69
